negative regulation of smooth muscle cell apoptotic process
Sus scrofa, Gene Ontology annotations

Any process that stops, prevents, or reduces the frequency, rate, or extent of smooth muscle cell apoptotic process.

Identifier: GO:0034392
Synonyms: down regulation of smooth muscle cell apoptosis; down-regulation of smooth muscle cell apoptosis; downregulation of smooth muscle cell apoptosis; negative regulation of SMC apoptosis
Parent terms: is a negative regulation of muscle cell apoptotic process; is a regulation of smooth muscle cell apoptotic process
Regulates: negatively regulates smooth muscle cell apoptotic process
Child terms with annotated genes: negative regulation of vascular associated smooth muscle cell apoptotic process (1)
Aspect: biological process
Evidence codes: IBA biological aspect of ancestor; IEA electronic annotation; ISS sequence or structural similarity

Genes annotated directly (3):
- DIPK2A (divergent protein kinase domain 2A): involved in, IBA; IEA
- ESR1 (estrogen receptor 1): involved in, ISS
- IGF1 (insulin like growth factor 1): involved in, ISS

Genes annotated directly: involved in, IEA (5):
- APOH (apolipoprotein H)
- GRIA4 (glutamate ionotropic receptor AMPA type subunit 4)
- LRP6 (LDL receptor related protein 6)
- LYPD3 (LY6/PLAUR domain containing 3)
- STUB1 (STIP1 homology and U-box containing protein 1)

Further genes annotated to more specific terms (1):
- DNMT1 (DNA methyltransferase 1)
